Organism: Homo sapiens
Source: Enrichr library Rummagene transcription factors
Set type: gene sets mined from supplementary tables of open-access papers
Resource: https://rummagene.com/

Genes (39):
- PLCB1 (phospholipase C beta 1)
- PDE11A (phosphodiesterase 11A)
- PICALM (phosphatidylinositol binding clathrin assembly protein)
- PKN3 (protein kinase N3)
- NFKB2 (nuclear factor kappa B subunit 2)
- PDE7A (phosphodiesterase 7A)
- NTRK2 (neurotrophic receptor tyrosine kinase 2)
- PLCB4 (phospholipase C beta 4)
- PDE1C (phosphodiesterase 1C)
- NFATC4 (nuclear factor of activated T cells 4)
- PDE7B (phosphodiesterase 7B)
- PKN1 (protein kinase N1)
- PDE1A (phosphodiesterase 1A)
- NFKBIA (NFKB inhibitor alpha)
- PLCB2 (phospholipase C beta 2)
- PDE8B (phosphodiesterase 8B)
- PDE10A (phosphodiesterase 10A)
- PDE4D (phosphodiesterase 4D)
- OPRK1 (opioid receptor kappa 1)
- NOS1AP (nitric oxide synthase 1 adaptor protein)
- NFKB1 (nuclear factor kappa B subunit 1)
- NFKBIB (NFKB inhibitor beta)
- PLCB3 (phospholipase C beta 3)
- PDE4B (phosphodiesterase 4B)
- PDE1B (phosphodiesterase 1B)
- NTRK3 (neurotrophic receptor tyrosine kinase 3)
- PDE4A (phosphodiesterase 4A)
- PKN2 (protein kinase N2)
- NUCKS1 (nuclear casein kinase and cyclin dependent kinase substrate 1)
- PDE2A (phosphodiesterase 2A)
- NRAS (NRAS proto-oncogene, GTPase)
- PDE3B (phosphodiesterase 3B)
- PDPK1 (3-phosphoinositide dependent protein kinase 1)
- NTRK1 (neurotrophic receptor tyrosine kinase 1)
- PDE4C (phosphodiesterase 4C)
- PDE3A (phosphodiesterase 3A)
- PDPK2P (3-phosphoinositide dependent protein kinase 2, pseudogene)
- PDE8A (phosphodiesterase 8A)
- PDE5A (phosphodiesterase 5A)

Gene list: PMC8282271-ACEL-20-e13362-s003.docx-5-NFATC3 NFATC3
Study: PMC8282271
